Organism: Homo sapiens
Source: Enrichr library Rummagene signatures
Set type: gene sets mined from supplementary tables of open-access papers
Resource: https://rummagene.com/

Labelled down (16):
- ADCY8 (adenylate cyclase 8)
- DOCK4 (dedicator of cytokinesis 4)
- EGF (epidermal growth factor)
- FGF7 (fibroblast growth factor 7)
- GRIN2A (glutamate ionotropic receptor NMDA type subunit 2A)
- HGF (hepatocyte growth factor)
- LPAR1 (lysophosphatidic acid receptor 1)
- MAGI1 (membrane associated guanylate kinase, WW and PDZ domain containing 1)
- PARD3 (par-3 family cell polarity regulator)
- PDGFRA (platelet derived growth factor receptor alpha)
- PDGFRB (platelet derived growth factor receptor beta)
- PLCB1 (phospholipase C beta 1)
- PRKCA (protein kinase C alpha)
- SIPA1L2 (signal induced proliferation associated 1 like 2)
- VEGFA (vascular endothelial growth factor A)
- VEGFC (vascular endothelial growth factor C)

Gene list: PMC7772531-mmc1.xlsx-DOWN U138 CPT-Rap1 Signaling Pathway
Study: PMC7772531
